# enlarged trigeminal ganglion

Organism: Mus musculus
Source: Mouse Genome Informatics, Mammalian Phenotype annotations of single-gene genotypes

increased size of the group of sensory neuron cell bodies associated with the trigeminal nerve

Genes whose perturbation gives this phenotype (2):
- Hipk2 (homeodomain interacting protein kinase 2): Hipk2<tm1Ejh>/Hipk2<tm1Ejh> PMID:15492043
- Ptk7 (PTK7 protein tyrosine kinase 7): Ptk7<chz>/Ptk7<chz> PMID:20704721

Identifier: MP:0001095
Synonyms: enlarged cranial ganglion V; enlarged Gasserian ganglion; enlarged semi-lunar ganglion; enlarged semilunar ganglion; enlarged trigeminal ganglia; enlarged trigeminal ganglion of trigeminal (V) nerve
Parent terms: is a abnormal trigeminal ganglion morphology
